Gene set: Immunologic Hypersensitivity
Species: Homo sapiens
Database: Harmonizome dataset DisGeNET Gene-Phenotype Associations
Link: https://www.disgenet.org/browser/0/1/0/C0237653
Set type: phenotype
Association: gene-phenotype associations curated from genetic association studies
Measurement: genetic association by data aggregation from genome-wide association and other genetic association studies

Genes (15):
- KLRC4 (killer cell lectin like receptor C4)
- IL10 (interleukin 10)
- STAT4 (signal transducer and activator of transcription 4)
- TLR4 (toll like receptor 4)
- MEFV (MEFV innate immunity regulator, pyrin)
- HLA-B (major histocompatibility complex, class I, B)
- IL12A (interleukin 12A)
- UBAC2 (UBA domain containing 2)
- FAS (Fas cell surface death receptor)
- ERAP1 (endoplasmic reticulum aminopeptidase 1)
- CCR1 (C-C motif chemokine receptor 1)
- IL23R (interleukin 23 receptor)
- C4A (complement C4A (Chido/Rodgers blood group))
- CDH3 (cadherin 3)
- DNASE1L3 (deoxyribonuclease 1L3)
